Organism: Homo sapiens
Source: Enrichr library Rare Diseases GeneRIF ARCHS4 Predictions
Set type: genes associated with a disease
Resource: https://www.ncbi.nlm.nih.gov/gene/about-generif

Genes (200):
MYL4, HSPB6, ACTN2, MYOZ2, SVIL, TTN, MYBPC3, SRL, ADCY5, MYLK2, CLIC5, JPH2, PROB1, TRIM54, PERM1, TNNI3K, SMTNL2, ART3, MYBPC2, TPM2, MYBPC1, COX6A2, ACO2, CMYA5, LRRC2,
SYNPO, SYNPO2L, HJV, PRSS42P, ENO3, APOBEC2, AC013461.1, MFN2, MB, TNNI2, PDLIM5, FITM1, CASQ1, MYADML2, S100A1, HRC, MYL3, PYGM, MYOZ1, PGM1, MYOT, CTNNA3, TRIM63, ADSS1, PPP1R3A,
FHL1, RPL7P3, TECRL, XIRP1, SLC25A4, CASQ2, MYL1, DCAF6, RP11-415I12.2, MYOM3, FXYD1, DUSP13B, FHL2, TNNC2, TMEM38A, TXLNB, PKP2, LAMA2, MAP4, AMPD1, HSPB8, STAC3, TNNI3, ADPRHL1, CACNA1S,
SCN5A, NFE2L1, SMPX, MYH7, UNC45B, TACC2, ATP2A2, GPD1L, SNTA1, LRRC39, TNNT2, SCN4A, RBM24, ITGB1BP2, PFKM, GOT1, FBP2, POPDC1, TNNI1, ANKRD1, SGCA, PRSS44P, SLN, PTP4A3, MYZAP,
HHATL, SYNM, FYCO1, COQ8A, PDE4DIP, RPL3L, SMYD1, TNNC1, MYF6, DHRS7C, LRRC14B, PPP1R3C, CKM, MYO18A, CKMT2, HSPB3, RYR2, C10orf71, XIRP2, NT5C1A, AGL, PLPP7, PLN, ASB2, TCEA3,
ITGA7, OGDH, LDB3, FABP3, ANKRD23, RP11-766F14.2, SLC41A1, SH3BGR, CPT1B, CAND2, ZBTB47, MYL7, DES, PGAM2, FBXO40, ACTA1, NMRK2, LDHD, USP13, CA3, KLHL41, SPEG, KLHL31, MYOM2, SMTNL1,
KLHL40, KIF1C, TNNT3, CAVIN4, ATP2A1, NKX2-5, RYR1, SYPL2, ASB11, MYH2, NRAP, HSPB7, ASB10, MYO18B, OBSCN, NPY6RP, MYOM1, CH17-472G23.4, TMOD4, PDLIM3, PACSIN3, LMOD2, CORO6, TNNT1, TRDN,
ALPK2, SGCG, PPP1R12B, MYPN, NEB, NEXN, SMCO1, NEBL, GYS1, SLC4A3, STYXL2, TCAP, MLIP, SEMA6C, ALPK3, KLHL38, FHOD3, HSPB2-C11orf52, SORBS1, CSRP3, POPDC2, ANKRD2, PEBP4, SHISA4, ASB15

Gene set: Familial dilated cardiomyopathy
